Compound: ABL127
Species: Homo sapiens
Database: Probes & Drugs

Targets (4):
- ATM (ATM serine/threonine kinase): biochemical pActivity 4.75
- TGR: biochemical pActivity 4.7
- RORC (RAR related orphan receptor C): biochemical pActivity 4.8
- PPME1 (protein phosphatase methylesterase 1): inhibitor; biochemical pActivity 7.96; cellular pActivity 8.0
